NONHSAG028469
Homo sapiens, miEAA, NPInter mature

microRNAs (25):
hsa-miR-129-5p hsa-miR-141-3p hsa-miR-143-3p hsa-miR-154-3p hsa-miR-15b-5p hsa-miR-16-1-3p hsa-miR-195-3p hsa-miR-196b-3p hsa-miR-200a-5p hsa-miR-21-3p hsa-miR-3064-3p hsa-miR-326 hsa-miR-330-3p hsa-miR-340-5p hsa-miR-3529-5p hsa-miR-379-3p hsa-miR-424-5p hsa-miR-4770 hsa-miR-497-3p hsa-miR-503-3p hsa-miR-543 hsa-miR-590-3p hsa-miR-6088 hsa-miR-6504-3p hsa-miR-665
